GO term: ganglioside GM2 binding
Species: Mus musculus
Database: Gene Ontology annotations
Description: Binding to ganglioside GM2.
Identifier: GO:1905574
Parent terms: is a carboxylic acid binding; is a ganglioside binding
Aspect: molecular function
Evidence codes: ISO sequence orthology

Genes annotated directly (1):
- Psap (prosaposin): enables, ISO
